OMIM Gene-Disease Associations
Organism: Homo sapiens
Source: Harmonizome
Disease- or phenotype-causing gene mutations for heritable human diseases or phenotypes curated from biomedical publications

short-rib thoracic dysplasia 2 with or without polydactyly: IFT80
peters anomaly: CYP1B1, PAX6, PITX2
  A form of anterior segment dysgenesis in which abnormal cleavage of the anterior chamber occurs. Peters anomaly is characterized by central, paracentral, or complete corneal opacity. (Human Phenotype Ontology, HP_0000659)
{prostate cancer aggressiveness qtl}: HPCQTL19
iris hypoplasia and glaucoma: FOXC1
aortic aneurysm, familial thoracic 2: AAT2
deafness and male infertility: DEL15Q15.3
{systemic lupus erythematosus, susceptibility to, 2}: PDCD1
chronic granulomatous disease, autosomal, due to deficiency of cyba: CYBA
mental retardation, x-linked, syndromic, chudley-schwartz type,: MRXSCS
short stature, idiopathic familial: SHOX
congenital disorder of glycosylation, type if: MPDU1
aortic aneurysm, familial abdominal 1: AAA1
  An aortic aneurysm that is located_in the abdominal aorta. (Human Disease Ontology, DOID_7693)
nephrotic syndrome, type 8: ARHGDIA
{celiac disease, susceptibility to, 5}: CELIAC5
{pulmonary hypertension, chronic thromboembolic, without deep vein thrombosis, susceptibility to}: CTEPH1
epilepsy, nocturnal frontal lobe, 1: CHRNA4
{alkaline phosphatase, plasma level of, qtl4}: ALPQTL4
?olmsted syndrome, x-linked: MBTPS2
mucopolysaccharidosis iva: GALNS
{systemic lupus erythematosus, susceptibility to, 5}: SLEB5
niemann-pick disease, type c2: NPC2
craniofacial-deafness-hand syndrome: PAX3
{coronary heart disease, susceptibility to, 2}: CHDS2
hepatoblastoma, somatic: APC
xeroderma pigmentosum, group e, ddb-negative subtype: DDB2
myopathy, centronuclear, autosomal recessive: BIN1
[blood group, langereis system]: ABCB6
{hiv-1, susceptibility to}: IL10
{otitis media, susceptibility to}: A2ML1
{aids, resistance to}: CXCL12
